Organism: Mus musculus
Source: miEAA, GO Annotations indirect mature

microRNAs (37):
mmu-miR-185-5p mmu-miR-17-5p mmu-let-7b-5p mmu-miR-10a-5p mmu-miR-1912-3p mmu-miR-292a-5p mmu-miR-665-3p mmu-miR-324-3p mmu-miR-181b-5p mmu-miR-1943-5p mmu-miR-3473a mmu-miR-181a-5p mmu-miR-339-5p mmu-miR-664-3p mmu-miR-5135 mmu-miR-410-3p mmu-miR-15a-5p mmu-miR-26a-5p mmu-miR-425-5p mmu-miR-344d-3p mmu-miR-3082-5p mmu-miR-883b-5p mmu-miR-10b-5p mmu-miR-149-5p mmu-miR-706
mmu-miR-30e-5p mmu-miR-882 mmu-miR-9-5p mmu-miR-24-3p mmu-miR-181d-5p mmu-miR-3074-2-3p mmu-miR-19b-3p mmu-miR-384-3p mmu-miR-301b-3p mmu-miR-181c-5p mmu-miR-290a-5p mmu-miR-344e-3p

microRNA set: sarcoplasmic reticulum membrane (GO:0033017)
